Organism: Mus musculus
Source: RegNetwork

Targets (2):
Foxp3 Rbpj

Regulator: Rbm15 (RNA binding motif protein 15)
